Organism: Mus musculus
Source: miEAA, miRTarBase mature

microRNAs (2):
- mmu-miR-15a-5p
- mmu-miR-7b-5p

microRNA set: Wasf3
